Organism: Homo sapiens
Source: Gene Ontology annotations
Aspect: biological process
Evidence codes: IEA electronic annotation; ISS sequence or structural similarity

Genes annotated directly (4):
- KIF5B (kinesin family member 5B): involved in, ISS (occurs in sensory neuron of dorsal root ganglion)
- KIF1A (kinesin family member 1A): involved in, ISS (occurs in sensory neuron of dorsal root ganglion)
- KIF1C (kinesin family member 1C): involved in, ISS (occurs in sensory neuron of dorsal root ganglion)
- SYBU (syntabulin): involved in, IEA

GO term: anterograde neuronal dense core vesicle transport
The directed movement of substances in neuronal dense core vesicles along axonal microtubules towards the presynapse.
Identifier: GO:1990048
Synonyms: anterograde dense core granule trafficking; anterograde dense core granule transport
Parent terms: is a anterograde axonal transport; is a vesicle transport along microtubule; is a dense core granule cytoskeletal transport
